Organism: Homo sapiens
Source: Enrichr library Rummagene transcription factors
Set type: gene sets mined from supplementary tables of open-access papers
Resource: https://rummagene.com/

Genes (62):
- AADAT (aminoadipate aminotransferase)
- AARS1 (alanyl-tRNA synthetase 1)
- ABCC8 (ATP binding cassette subfamily C member 8)
- ABCD1 (ATP binding cassette subfamily D member 1)
- ABCF1 (ATP binding cassette subfamily F member 1)
- ACBD4 (acyl-CoA binding domain containing 4)
- ACER2 (alkaline ceramidase 2)
- ADD1 (adducin 1)
- ADGRB2 (adhesion G protein-coupled receptor B2)
- ADGRG6 (adhesion G protein-coupled receptor G6)
- ADRM1 (ADRM1 26S proteasome ubiquitin receptor)
- ANKRA2 (ankyrin repeat family A member 2)
- APBB1 (amyloid beta precursor protein binding family B member 1)
- AR (androgen receptor)
- ARL3 (ARF like GTPase 3)
- ASF1B (anti-silencing function 1B histone chaperone)
- ATP8B1 (ATPase phospholipid transporting 8B1)
- AUNIP (aurora kinase A and ninein interacting protein)
- AURKA (aurora kinase A)
- BBS4 (Bardet-Biedl syndrome 4)
- BIRC5 (baculoviral IAP repeat containing 5)
- BLM (BLM RecQ like helicase)
- CACNA1D (calcium voltage-gated channel subunit alpha1 D)
- CBX2 (chromobox 2)
- CCNA2 (cyclin A2)
- CCNB1 (cyclin B1)
- CDC20 (cell division cycle 20)
- CDC25A (cell division cycle 25A)
- CDC25C (cell division cycle 25C)
- CDC45 (cell division cycle 45)
- CENPE (centromere protein E)
- CPEB2 (cytoplasmic polyadenylation element binding protein 2)
- CRIM1 (cysteine rich transmembrane BMP regulator 1)
- DAZAP2 (DAZ associated protein 2)
- DNA2 (DNA replication helicase/nuclease 2)
- DNAH7 (dynein axonemal heavy chain 7)
- DNAL1 (dynein axonemal light chain 1)
- DNMT3A (DNA methyltransferase 3 alpha)
- DSCC1 (DNA replication and sister chromatid cohesion 1)
- E2F1 (E2F transcription factor 1)
- EIF2S2 (eukaryotic translation initiation factor 2 subunit beta)
- ENO1 (enolase 1)
- ERCC6L (ERCC excision repair 6 like DNA helicase)
- EXO1 (exonuclease 1)
- FEN1 (flap structure-specific endonuclease 1)
- GABBR2 (gamma-aminobutyric acid type B receptor subunit 2)
- HSD17B8 (hydroxysteroid 17-beta dehydrogenase 8)
- IDO1 (indoleamine 2,3-dioxygenase 1)
- KIF11 (kinesin family member 11)
- MCM6 (minichromosome maintenance complex component 6)
- MRPS5 (mitochondrial ribosomal protein S5)
- MTHFD1L (methylenetetrahydrofolate dehydrogenase (NADP+ dependent) 1 like)
- NUP205 (nucleoporin 205)
- PIGB (phosphatidylinositol glycan anchor biosynthesis class B)
- PTGR2 (prostaglandin reductase 2)
- RAET1E (retinoic acid early transcript 1E)
- RAET1G (retinoic acid early transcript 1G)
- RAET1L (retinoic acid early transcript 1L)
- S100A8 (S100 calcium binding protein A8)
- SLC22A4 (solute carrier family 22 member 4)
- SLC25A19 (solute carrier family 25 member 19)
- SLURP1 (secreted LY6/PLAUR domain containing 1)

Gene list: PMC7576141-41598 2020 74792 MOESM9 ESM.xlsx-CBX2-Unnamed 5 CBX2
Study: PMC7576141
